Organism: Mus musculus
Source: Gene Ontology annotations
Aspect: biological process
Further genes annotated only to more specific terms: 539
Evidence codes: IBA biological aspect of ancestor; IC inferred by curator; IDA direct assay; IEA electronic annotation; IMP mutant phenotype; ISO sequence orthology; ISS sequence or structural similarity; NAS non-traceable author statement; TAS traceable author statement

Genes annotated directly (24):
- Appl2 (adaptor protein, phosphotyrosine interaction, PH domain and leucine zipper containing 2): involved in, IMP PMID:27219021
- Dhx58 (DExH-box helicase 58): involved in, IEA; ISO
- Lrp8 (low density lipoprotein receptor-related protein 8, apolipoprotein e receptor): involved in, IMP PMID:29336888
- Dusp10 (dual specificity phosphatase 10): acts upstream of or within, IMP PMID:15306813
- Nfe2l2 (nuclear factor, erythroid derived 2, like 2): involved in, IMP PMID:16585964
- Tkfc (triokinase, FMN cyclase): involved in, IEA; ISO
- Irf7 (interferon regulatory factor 7): involved in, TAS PMID:15800576
- Casp8 (caspase 8): involved in, IDA PMID:32971525
- Tirap (toll-interleukin 1 receptor (TIR) domain-containing adaptor protein): involved in, NAS PMID:12447442
- Tnfaip3 (tumor necrosis factor, alpha-induced protein 3): involved in, IC PMID:21088135
- Znfx1 (zinc finger, NFX1-type containing 1): involved in, IEA
- Trem2 (triggering receptor expressed on myeloid cells 2): involved in, IMP PMID:30548312; IBA
- N4bp1 (NEDD4 binding protein 1): involved in, IDA PMID:32971525
- Appl1 (adaptor protein, phosphotyrosine interaction, PH domain and leucine zipper containing 1): involved in, IMP PMID:27219021
- Trex1 (three prime repair exonuclease 1): acts upstream of or within, IMP PMID:20871604; IMP PMID:26320659
- Fgr (FGR proto-oncogene, Src family tyrosine kinase): involved in, IMP PMID:21746961
- Myo1f (myosin IF): acts upstream of or within, IMP PMID:17023661 | involved in, IMP PMID:29487067
- Irf1 (interferon regulatory factor 1): involved in, TAS PMID:21909274
- Samhd1 (SAM domain and HD domain, 1): involved in, ISS; IBA; IEA; ISO
- Serpinb1a (serine (or cysteine) peptidase inhibitor, clade B, member 1a): involved in, IDA PMID:17664292
- Irak3 (interleukin-1 receptor-associated kinase 3): involved in, IEA
- Nlrc3 (NLR family, CARD domain containing 3): involved in, IEA
- Rnf135 (ring finger protein 135): involved in, ISS; IBA; ISO
- Apoe (apolipoprotein E): involved in, IMP PMID:29336888

Genes annotated directly: involved in, IBA (5):
- Cd300a (CD300A molecule)
- Cd300c (CD300C molecule)
- Cd300c2 (CD300C molecule 2)
- Cd300e (CD300E molecule)
- Ptpn22 (protein tyrosine phosphatase, non-receptor type 22 (lymphoid))

GO term: regulation of innate immune response
Any process that modulates the frequency, rate or extent of the innate immune response, the organism's first line of defense against infection.
Identifier: GO:0045088
Parent terms: is a regulation of response to biotic stimulus; is a regulation of defense response; is a regulation of response to external stimulus; is a regulation of immune response
Regulates: regulates innate immune response
Child terms with annotated genes: regulation of complement activation, lectin pathway (2); regulation of natural killer cell mediated immunity (75); regulation of complement activation, alternative pathway (7); positive regulation of innate immune response (396); negative regulation of innate immune response (118); regulation of respiratory burst involved in inflammatory response (9); regulation of response to type II interferon (15); regulation of type I interferon-mediated signaling pathway (47); regulation of pattern recognition receptor signaling pathway (224); regulation of antifungal innate immune response (5)
